Organism: Caenorhabditis elegans
Source: WormEnrichr library Coexpression Predicted GO Cellular Component 2018
Set type: genes predicted for the term from their co-expression with genes already linked to it

Genes (196):
abts-3, acr-12, acr-14, acr-2, agef-1, ama-1, amt-3, apa-2, B0198.3, bam-2, ben-1, C24A8.6, camt-1, cbp-1, cccp-1, cdk-14, cdkl-1, ceh-14, ceh-24, ceh-44, cfi-1, cgef-1, cha-1, chc-1, che-12,
che-2, che-3, ckk-1, clh-2, cls-2, cmk-1, col-99, ctbp-1, daf-19, daf-2, daf-3, daf-5, daf-8, deb-1, dgk-1, dkf-2, dop-2, dop-5, dop-6, dpy-21, dyc-1, dyn-1, egl-2, egl-21, egl-23,
egl-30, egl-4, exc-7, F47G4.4, feh-1, fmi-1, frm-1, gar-1, gar-2, gbf-1, gcy-18, gcy-8, glc-3, glr-1, gpa-7, grdn-1, hda-4, hif-1, hlb-1, hpo-11, ida-1, inpp-1, jac-1, jnk-1, K11H12.9,
kin-2, kin-29, klc-2, klp-4, lad-2, ldb-1, let-526, let-765, lev-10, lfi-1, lgc-38, lgc-39, lgc-4, lgc-46, lgc-56, lgc-58, lim-4, lim-9, lin-14, lron-14, lrp-2, magi-1, mapk-15, mca-3, mec-4,
mec-7, mgl-2, mgl-3, mpz-1, myrf-2, ncx-4, ncx-5, nhl-2, nhr-3, nlg-1, nmr-1, npr-16, npr-18, nsf-1, osm-10, osm-3, osm-5, pad-1, pag-3, phkb-1, pis-1, plx-1, plx-2, ptl-1, ptp-1,
qui-1, rab-3, rig-3, rpm-1, sad-1, sam-10, sax-7, scd-2, sea-2, seb-3, sel-2, ser-2, ser-3, set-16, set-26, slo-2, sma-1, sma-9, snrp-200, sol-1, ssl-1, sulp-1, sup-37, syg-1, syg-2,
tank-1, tax-6, tba-5, tbc-16, tbc-8, ten-1, tftc-1, tmc-1, trk-1, trp-1, trp-2, tsp-7, twk-17, twk-39, twk-43, tyra-3, ubc-17, unc-1, unc-10, unc-103, unc-104, unc-116, unc-16, unc-17, unc-18,
unc-25, unc-26, unc-31, unc-38, unc-40, unc-49, unc-51, unc-58, unc-63, unc-68, unc-73, unc-77, unc-79, unc-80, unc-86, vab-1, vab-10, vab-15, zag-1, zfh-2, zfp-1

Gene list: polymeric cytoskeletal fiber (GO:0099513)
